Organism: Homo sapiens
Source: Harmonizome dataset GeneRIF Biological Term Annotations
Set type: biological term
Association: gene-biological term associations from literature-supported statements describing functions of genes
Measurement: association by literature curation

Genes (21):
CDKN2A, CENPW, FBL, GADD45A, HNRNPL, JUN, KIF11, MAPK8, NPM1, NUCLEOLIN, NUMA1, PA2G4, PES1, PLK1, RPS9, SERPINE1, SPECC1, UBTF, XPO1, YBX1, YY1

Gene set: b23
